# branched-chain-amino-acid:2-oxoglutarate transaminase activity

Organism: Schizosaccharomyces pombe
Source: Gene Ontology annotations
Aspect: molecular function
Evidence codes: IEA electronic annotation

Catalysis of the reaction: a branched-chain amino acid (L-leucine, L-isoleucine and L-valine) + 2-oxoglutarate = L-glutamate + a 2-oxocarboxylate derived from the branched-chain amino acid.

Genes annotated directly (1):
- eca39 (branched chain amino acid aminotransferase Eca39): enables, IEA

Identifier: GO:0004084
Synonyms: branched-chain amino acid aminotransferase activity; branched-chain-amino-acid transaminase activity
Parent terms: is a amino acid transaminase activity
Child terms with annotated genes: L-leucine:2-oxoglutarate transaminase activity (1); L-valine:2-oxoglutarate transaminase activity (1); L-isoleucine:2-oxoglutarate transaminase activity (1)
